Organism: Bos taurus
Source: Gene Ontology annotations
Aspect: molecular function
Evidence codes: IBA biological aspect of ancestor; IEA electronic annotation; ISS sequence or structural similarity

Genes annotated directly (4):
- FXN (frataxin): enables, IEA; ISS
- FTMT (ferritin mitochondrial): enables, IEA; ISS
- HEPHL1 (hephaestin like 1): enables, IEA; IBA
- FTH1 (ferritin heavy chain 1): enables, IEA; ISS

Genes annotated directly: enables, IEA (4):
A0A3Q1NGZ9, CP, F1MUL1, HEPH

GO term: ferroxidase activity
Catalysis of the reaction: 4 Fe2+ + 4 H+ + O2 = 4 Fe3+ + 2 H2O.
Identifier: GO:0004322
Parent terms: is a oxidoreductase activity, acting on metal ions, oxygen as acceptor
